Organism: Rattus norvegicus
Source: miEAA, miRWalk GO mature

microRNAs (9):
rno-miR-30b-5p, rno-miR-30c-5p, rno-miR-376b-5p, rno-miR-30e-5p, rno-miR-30d-5p, rno-let-7d-5p, rno-miR-134-5p, rno-miR-30a-5p, rno-miR-124-3p

microRNA set: GO0007406 negative regulation of neuroblast proliferation
